spliceosome-depend formation of circular RNA
Mus musculus, Gene Ontology annotations

Formation of circular RNAs (circRNAs) by back-splicing circularization of pre-mRNAs in a spliceosome-dependent process.

Identifier: GO:0160091
Parent terms: is a mRNA splicing, via spliceosome
Aspect: biological process
Evidence codes: IDA direct assay; IEA electronic annotation; IMP mutant phenotype; ISO sequence orthology; ISS sequence or structural similarity

Genes annotated directly (4):
- Ilf3 (interleukin enhancer binding factor 3): involved in, ISS; IEA; ISO
- Qki (quaking, KH domain containing RNA binding): involved in, IDA PMID:37272356; IEA; ISO
- Rbm20 (RNA binding motif protein 20): involved in, IDA PMID:37272356; IEA; ISO
- Zc3h14 (zinc finger CCCH type containing 14): involved in, IMP PMID:39461343; IEA; ISO
